Disease: Myocardial Ischemia
Species: Rattus norvegicus
Database: Rat Genome Database disease ontology annotations
Description: A disorder of cardiac function caused by insufficient blood flow to the muscle tissue of the heart. The decreased blood flow may be due to narrowing of the coronary arteries (CORONARY ARTERY DISEASE), to obstruction by a thrombus (CORONARY THROMBOSIS), or less commonly, to diffuse narrowing of arterioles and other small vessels within the heart. Severe interruption of the blood supply to the myocardial tissue may result in necrosis of cardiac muscle (MYOCARDIAL INFARCTION).
Identifier: DOID:9007102
Synonyms: Ischemic Heart Disease; Myocardial Ischemias
Parent terms: is a heart disease; is a vascular disease; is a ischemia
Child terms with annotated genes: myocardial infarction (456); Angina Pectoris (42); Coronary Disease (638); Acute Coronary Syndrome (56); Myocardial Reperfusion Injury (283)
Further genes annotated only to more specific terms: 708
Evidence codes: EXP inferred from experiment; IDA direct assay; IEP expression pattern; IMP mutant phenotype; ISO sequence orthology

Genes annotated directly (244):
- Uqcrfs1: ISO from CTD PMID:16214533
- Hmox1: IEP PMID:15734859; ISO from CTD PMID:16214533 | susceptibility, ISO PMID:15064108
- Gbp2: ISO from CTD PMID:16214533
- Gas5: ISO from CTD PMID:16214533
- Ghrl: disease progression, IEP PMID:16626506 | treatment, ISO PMID:16626506
- Tnf: ISO from CTD PMID:16214533
- Ralbp1: ISO from CTD PMID:16214533
- Prkcd: IEP PMID:16924416
- Ednra: ISO PMID:14729387
- Pla2g2a: ISO from CTD PMID:16214533
- Ephx2: ISO from CTD PMID:29298899
- Sele: ISO from CTD PMID:16214533
- Slc8a1 (solute carrier family 8 member A1): ISO from CTD PMID:16214533
- Pgm1 (phosphoglucomutase 1): ISO from CTD PMID:16214533
- Hmgcs2 (3-hydroxy-3-methylglutaryl-CoA synthase 2): ISO from CTD PMID:16214533
- Pfkfb3: ISO from CTD PMID:16214533
- Ctnnb1: ISO from CTD PMID:29394407
- Hspd1: IEP PMID:12872233
- Ghr (growth hormone receptor): ISO from CTD PMID:16214533
- Gyg1: ISO from CTD PMID:16214533
- Ak1: ISO from CTD PMID:16214533
- F3: ISO from CTD PMID:16286589
- Anxa5: IEP PMID:8056721
- Mapk14: ISO from CTD PMID:16214533
- Kcnk2: IEP PMID:24705172
- Axin2: ISO from CTD PMID:29394407
- Cacna2d2: IEP PMID:28469787
- Eif4g1: IEP PMID:16439989
- Crp: IEP PMID:21122204; ISO from CTD PMID:11840375
- Ppm1b: ISO from CTD PMID:16214533
- Klf4: ISO from CTD PMID:16214533
- Ager: ISO PMID:15896660
- Ramp2: IEP PMID:16987513
- Crk: ISO from CTD PMID:16214533
- Sod2: ISO PMID:15681709; ISO from CTD PMID:16214533
- Rpl17: ISO from CTD PMID:16214533
- Serpinf1: ISO PMID:11045282
- Meox2: ISO from CTD PMID:16214533
- Tmed2: ISO from CTD PMID:16214533
- Map1lc3b: IDA PMID:12371906
- Ccl3: ISO from CTD PMID:16214533
- Sox2: IMP PMID:34321385
- Gdf15: ISO from CTD PMID:16214533
- Rab5a: ISO from CTD PMID:16214533
- Gna12: ISO from CTD PMID:16214533
- Calr: ISO from CTD PMID:16214533
- Tle5: ISO from CTD PMID:16214533
- Fez2: ISO from CTD PMID:16214533
- Mfn1: treatment, IEP PMID:27491814
- Eif2a (eukaryotic translation initiation factor 2A): ISO from CTD PMID:19041636
- Fgf2: ISO from CTD PMID:12173832
- Gpt: IEP PMID:30841448
- Eif4ebp1: IDA PMID:16439989
- Cpt1b: ISO from CTD PMID:16214533
- Gsta1: ISO from CTD PMID:16214533
- Cox5b: ISO from CTD PMID:16214533
- Ccl2: IEP PMID:10068207; ISO from CTD PMID:16214533
- Clec10a: ISO from CTD PMID:16214533
- Mx1: ISO from CTD PMID:16214533
- Gclc: ISO from CTD PMID:16214533
- Adipoq: ISO from CTD PMID:16155579
- Ampd1: susceptibility, ISO PMID:16875916
- Kitlg: ISO from CTD PMID:16214533
- Gch1: ISO from CTD PMID:16214533
- Areg: ISO from CTD PMID:16214533
- Gatm: ISO from CTD PMID:16214533
- Pomc: ISO from CTD PMID:10908253
- Erbb2: ISO PMID:15685397
- Irf1: ISO from CTD PMID:16214533
- Mb: IDA PMID:12935692; IEP PMID:3315739 | susceptibility, ISO PMID:15762290
- Prkce: ISO from CTD PMID:16214533
- Tuba1a: ISO from CTD PMID:16214533
- Pde4b: ISO from CTD PMID:16214533
- Stat5a: ISO from CTD PMID:15746188
- Serpina1: ISO PMID:10063411
- Hadha: ISO from CTD PMID:16214533
- Rxrg: ISO from CTD PMID:16214533
- Acvr1b: IEP PMID:14993131
- C1qb: ISO from CTD PMID:16214533
- Cd36: ISO from CTD PMID:16214533
- Hspa9: ISO from CTD PMID:16214533
- Rhoc: ISO from CTD PMID:16214533
- Eif4e: IDA PMID:16439989
- Pdk4: ISO from CTD PMID:16214533
- Nos3: ISO from CTD PMID:12354446 | susceptibility, ISO PMID:15007011
- Pgf: ISO PMID:18192038
- Map3k8: ISO from CTD PMID:16214533
- Gstp1: ISO from CTD PMID:16214533
- Notch1: treatment, IEP PMID:32089723
- Map2k3: IDA PMID:20550965
- Nucleolin: ISO from CTD PMID:16214533
- Apoe: susceptibility, ISO PMID:17006673
- Bcl2: treatment, IEP PMID:22014268
- Mpo: ISO PMID:21226709
- Rab12: ISO from CTD PMID:16214533
- Cx3cl1: ISO from CTD PMID:16214533
- Hmgb1: ISO from CTD PMID:16214533
- Vegfa: ISO from CTD PMID:11289497
- Hif1a: IEP PMID:17335664
- Mir499a (microRNA 499a): IEP PMID:21186368
- Fgf1: ISO from CTD PMID:16214533
- Dll4 (delta like canonical Notch ligand 4): treatment, IEP PMID:32089723
- Actb: ISO from CTD PMID:16214533
- Ttn: IDA PMID:12221049
- Igf1: IDA PMID:16698918; ISO from CTD PMID:16214533 | severity, ISO PMID:16793032
- Adrb2 (adrenoceptor beta 2): ISO from CTD PMID:9554809
- Ghsr: IEP PMID:16626506
- Pygb: ISO from CTD PMID:16214533
- Penk: treatment, IEP PMID:21247719
- Tap1: ISO from CTD PMID:16214533
- Pebp1: ISO from CTD PMID:16214533
- Sparc: ISO from CTD PMID:16214533
- Txnrd1: ISO from CTD PMID:16214533
- Ifngr1: ISO from CTD PMID:16214533
- Ccnd1: ISO from CTD PMID:16214533
- Plcd1: IEP PMID:15276620
- Cdh2: ISO from CTD PMID:16214533
- Pdlim5: ISO from CTD PMID:16214533
- Tcf7l2: ISO from CTD PMID:29394407
- Mir145: ISO PMID:23028672
- RT1-N3: EXP from CTD PMID:16214533
- Rsad2 (radical S-adenosyl methionine domain containing 2): ISO from CTD PMID:16214533
- Kcnj8: IEP PMID:26591689; IEP PMID:9399952; ISO from CTD PMID:16214533
- Rln3 (relaxin 3): ISO from CTD PMID:16112403
- Dcn: ISO from CTD PMID:16214533
- Cd40: treatment, IDA PMID:19565716
- Vegfb: ISO from CTD PMID:11289497
- Cirbp: ISO from CTD PMID:16214533
- Nr4a1: ISO from CTD PMID:16214533
- Ccl4: ISO from CTD PMID:16214533
- Kdr: ISO from CTD PMID:16214533
- Hk1: ISO from CTD PMID:16214533
- Ppp3r1: IDA PMID:16214533; ISO from CTD PMID:16214533
- Ptpra: ISO from CTD PMID:16214533
- Hgf (hepatocyte growth factor): ISO from CTD PMID:12447174
- Ccna2: ISO PMID:17382628
- Agt: ISO from CTD PMID:16775501
- Cryab: IDA PMID:11945023
- Il1b: ISO from CTD PMID:16214533
- Txnip: IDA PMID:16172122
- Cxcl10: ISO from CTD PMID:16214533
- Cttnbp2: ISO from CTD PMID:16214533
- Tmpo: ISO from CTD PMID:16214533
- Nppa: ISO from CTD PMID:1830552
- Mapre1: ISO from CTD PMID:16214533
- Pygm: IDA PMID:10498852
- Rtn1: ISO from CTD PMID:16214533
- Jak2: ISO from CTD PMID:15746188
- Prdx6: ISO from CTD PMID:16214533
- Eln: ISO from CTD PMID:16214533
- Apob (apolipoprotein B): ISO PMID:9603795
- Il1a: ISO from CTD PMID:16214533
- Slc9a1: IDA PMID:17356886
- Gdf1 (growth differentiation factor 1): ISO PMID:25726944
- Zeb1: ISO from CTD PMID:16214533
- Hfe (homeostatic iron regulator): susceptibility, ISO PMID:11545759
- Psmb5: ISO from CTD PMID:16214533
- Edn1: ISO from CTD PMID:10462014
- Icam1 (intercellular adhesion molecule 1): ISO from CTD PMID:16214533
- Aldh2 (aldehyde dehydrogenase 2 family member): IDA PMID:18787169
- Junb: ISO from CTD PMID:16214533
- Il6st: ISO from CTD PMID:16214533
- Nedd4: ISO from CTD PMID:16214533
- Msn: ISO from CTD PMID:16214533
- Hivep2: ISO from CTD PMID:16214533
- Canx: ISO from CTD PMID:16214533
- Adm: ISO PMID:15350700
- S100a1: ISO PMID:10924368
- Nfkbia: ISO from CTD PMID:16214533
- Aplp2: ISO from CTD PMID:16214533
- Camk2d: ISO from CTD PMID:16214533
- Ccnd2: ISO from CTD PMID:16214533
- Eif2ak3: ISO from CTD PMID:19041636
- Cebpd: ISO from CTD PMID:16214533
- Dlat: ISO from CTD PMID:16214533
- Kcnj11: IEP PMID:26591689
- Selp: ISO from CTD PMID:16214533
- Egr2: ISO from CTD PMID:16214533
- Nr1h3: susceptibility, ISO PMID:21903943
- Bmal1 (basic helix-loop-helix ARNT like 1): ISO from CTD PMID:16214533
- Cd40lg: IEP PMID:19204010 | treatment, IDA PMID:19565716
- Id3 (inhibitor of DNA binding 3): ISO from CTD PMID:16214533
- Rab7a: ISO from CTD PMID:16214533
- Hk2: ISO from CTD PMID:16214533
- RT1-A2: ISO from CTD PMID:16214533
- Fxyd1: IDA PMID:14597563
- Dusp1: ISO from CTD PMID:16214533
- Pfkm: ISO from CTD PMID:16214533
- F5: ISO PMID:19524925
- Tgoln2: ISO from CTD PMID:16214533
- Dnm1l: ISO from CTD PMID:16214533
- Slc6a6: ISO from CTD PMID:16214533
- Adm2: ISO from CTD PMID:16987513
- Pdha1: ISO from CTD PMID:16214533
- Aldoa: ISO from CTD PMID:16214533
- Atp1a1: ISO from CTD PMID:16214533
- Msr1: disease progression, ISO PMID:17945237
- F2rl1: ISO from CTD PMID:16214533
- Fabp5: ISO from CTD PMID:16214533
- Ugcg: ISO from CTD PMID:16214533
- Sult1a1: ISO from CTD PMID:16214533
- Bhlhe40 (basic helix-loop-helix family, member e40): ISO from CTD PMID:16214533
- Ctsc: ISO from CTD PMID:16214533
- Tle4: ISO from CTD PMID:16214533
- Rab1b: ISO from CTD PMID:16214533
- Adrb1 (adrenoceptor beta 1): ISO from CTD PMID:9554809
- Ryr2: ISO from CTD PMID:16214533
- Ednrb (endothelin receptor type B): ISO PMID:14729387
- Snap23: ISO from CTD PMID:16214533
- Rgcc: ISO from CTD PMID:16214533
- Hspa2: ISO from CTD PMID:16214533
- Ppp2ca: ISO from CTD PMID:16214533
- Bax: treatment, IEP PMID:22014268
- Socs3: ISO from CTD PMID:16214533
- Cxcl2: ISO from CTD PMID:16214533
- Ensa: ISO from CTD PMID:16214533
- Ces3a: ISO from CTD PMID:16214533
- Fev: ISO from CTD PMID:16214533
- Cd38: IDA PMID:12111041; ISO from CTD PMID:16214533
- Nptn: ISO from CTD PMID:16214533
- Hspa1b: ISO from CTD PMID:16214533
- Il6: ISO from CTD PMID:16286589
- Ephx1: ISO from CTD PMID:29298899
- Zfp36: ISO from CTD PMID:16214533
- Id1: ISO from CTD PMID:16214533
- Acot2: ISO from CTD PMID:16214533
- Ppat: ISO from CTD PMID:16214533
- Tnnt2: ISO from CTD PMID:10789933
- Gk: ISO from CTD PMID:16214533
- Tfrc: ISO from CTD PMID:16214533
- Sfrp4: IEP PMID:20528676
- Mfn2: treatment, IEP PMID:27491814
- P4hb: ISO from CTD PMID:16214533
- Gstm2: ISO from CTD PMID:16214533
- Sod3: IDA PMID:16840738; ISO from ClinVar PMID:25741868
- Dusp6: ISO from CTD PMID:16214533
- Igfbp3: ISO from CTD PMID:16214533
- Vcam1: ISO from CTD PMID:16214533
- Lepr: susceptibility, ISO PMID:19337797
- Aldh6a1: ISO from CTD PMID:16214533
- Ltbp2: ISO PMID:17343875
- Itgav: ISO PMID:11997283
- Opa1: treatment, IEP PMID:27491814
- Akr1b1 (aldo-keto reductase family 1 member B1): IDA PMID:16567803

Shown not to apply (1):
- Kcnmb1 (potassium calcium-activated channel subfamily M regulatory beta subunit 1): no association, ISO PMID:16155733
